kinase inhibitor activity
Aspergillus nidulans FGSC A4, Gene Ontology annotations

Binds to and stops, prevents or reduces the activity of a kinase.

Identifier: GO:0019210
Parent terms: is a enzyme inhibitor activity; is a kinase regulator activity
Child terms with annotated genes: protein kinase inhibitor activity (4)
Aspect: molecular function
Evidence codes: IBA biological aspect of ancestor

Genes annotated directly (3):
- ANIA_02208 (putative NAD binding Rossmann fold oxidoreductase): enables, IBA
- ANIA_09164 (uncharacterized protein): enables, IBA
- ANIA_11038 (uncharacterized protein): enables, IBA

Further genes annotated to more specific terms (4):
ANIA_00813 ANIA_03135 ANIA_04471 pkaR
